ZNF500 (zinc finger protein 500)
Homo sapiens, ChEA3 tissue library, circulatory

Content: genes co-expressed with the factor in samples of this tissue

Co-expressed genes (300):
ANKRD13D, MORN1, RAB26, SLC29A4, ACSF3, TBC1D24, CIAO3, TMEM120B, ANKRD16, FAM131A, ZBTB3, COG8, ZNF516, ZNF786, DMWD, KIAA0513, KCNT1, TSLIG3C, WDR90, RAD52, KLHL35, ASB16, GRK4, CHFR, CHST12,
TMEM200C, FEM1A, SCUBE1, PEAK3, CTBP1, JMJD7-PLA2G4B, RND1, IGHMBP2, CFAP157, ZNF333, NOCT, ZNF250, SFI1, GPR35, SLC5A5, ZC3HAV1L, DFFB, DDX25, PDZD7, RP11-617J18.1, MOCS3, FBXO46, GPR157, JUND, IZUMO1,
NPAS3, VWA5B1, VRK3, RAB40B, VDAC1P8, FAM186A, UPB1, AP1M1, HTR1D, CLCN2, ABHD1, KCNJ14, SULT1A1, IQCN, ACVR2B, UPK3BL1, ZNF385C, FBXO44, STPG1, SPACA9, PCDHGB8P, ZDHHC24, RNF215, GSTO2, IGHVII-20-3,
TBXA2R, PSPN, ZDHHC8BP, ZNF746, GAN, MOGAT3, AC002429.5, SMYD4, APBA3, CES4A, PRRT2, MIEF2, RPSAP36, AC000367.1, C2orf68, ANKRD45, ST8SIA1, ELAVL3, SRARP, DYNLT4, RP5-1198O20.5, AFMID, RNF222, C1orf174, SOCS2,
RP11-209M4.1, ARID3A, SLC36A2, IBA57, MTHFSD, MARCKSL1P2, LDLRAD1, SPATA17, TRIM72, PCNX2, ZNF268, ZNF747, ADGRD2, ZNF2, TMEM64, PEDS1, MTR, FLCN, SLC25A45, UBE2L5, CCDC24, RUNDC1, RNF157, MEFV, ZNF284,
ZNF121, TTYH1, CHST5, MYL10, NDUFS7, MYO15A, TFAP4, RP11-358L22.2, BAP1, PCDHB1, CLDN11, CTC-479C5.12, UBXN6, CEACAM8, ZSCAN22, LUZP2, TMEM105, DCAKD, CFAP107, RP11-24B13.2, SLC35E2A, CFAP251, IAPP, CYP3A5, TMEM38A,
ZBTB8B, FAM110D, CNR2, PLPP2, ZNF414, RP11-15G8.1, METTL16, CYP1A2, FZD5, ICOSLG, THRB, ECT2L, ZNF99, KB-1980E6.2, FAM124A, RP11-10O17.1, MAP3K14, CA6, C12orf60, MTHFD2P1, RASSF6, PLEKHS1, GRAMD2A, CELF5, LEAP2,
WDR55, DNASE1L3, BCDIN3D, CREG2, PLA2G4D, CEACAM22P, PDGFA, FAR2P1, CTD-2369P2.10, AC007040.11, AMER3, SLC17A8, SENP5, CADM1, AC005154.7, TAT, RP11-480I12.9, ZNF835, ZNF688, PAQR7, SFXN5, BCL2L14, AP5S1, ADAM29, GRM3,
C1orf167, ANKS4B, PER2, GCNT3, AC013474.4, CDKL1, INTS3, ZNF462, METTL2A, G6PC2, A1BG, STAG3L3, SLC25A42, CFP, PNPO, KCNG4, ADD2, CCDC158, PRRG3, BTN3A2, ANKS1B, CTD-2521M24.4, MARCHF2, HOMEZ, MARVELD3,
DCD, SH3BP2, PAQR8, LPIN3, EIF3EP2, HNF4A, ONECUT3, PHACTR3, UNGP1, GJD2, SCYL3, CCDC40, RP11-475F14.1, AMFR, RP11-480D4.5, HOMER2, BACH2, SOX11, ARHGEF26, KLLN, NEK8, EFR3B, RIC8B, TLR10, CIROZ,
CAMK2B, SLC4A1, LYPD5, GSDMA, KCNH6, MYO3B, PHACTR1, EML6, NCMAP, EFNA5, PXYLP1, RP11-113I24.1, MARCHF6, PPIL6, AC006509.7, UBTFL9, NOG, PATJ, EEF1A1P31, RO60, RP5-928E24.4, DNMT3A, SLC3A1, AC012454.4, LLNLF-187D8.1,
OR9Q1, SLC25A48, CCNB3P1, BRICD5, TBX6, SLC24A2, MAPKBP1, ABHD18, RP11-484L7.1, SLITRK2, RP11-154D6.2, ZNF286B, SLC15A1, FUT2BP, PRELID3A, UBTFL11, ZNF396, CNDP1, RP13-93L13.2, RP11-111M22.2, PLD5, GGT6, SLC35F1, SKIDA1, TTPA
